# positive regulation of Notch signaling pathway (GO:0045747)

Organism: Mus musculus
Source: miEAA, GO Annotations mature

microRNAs (1):
mmu-miR-126a-5p
